Organism: Drosophila melanogaster
Source: Alliance of Genome Resources curated wild-type expression

Genes expressed here (3):
- hth (homothorax): (pupal stage P6, immunohistochemistry) PMID:14636555; (pharate adult stage P11, in situ reporter) PMID:14636555; 34 more
- pros (prospero): (pharate adult stage P8, immunohistochemistry) PMID:14636555
- Rh3 (Rhodopsin 3): (adult stage, in situ reporter) PMID:1913776; (adult stage, in situ reporter) PMID:2140105; 1 more

Structure: dorsal margin photoreceptor cell R7
R7 photoreceptor of the dorsal rim area of the retina. It expresses the UV-detecting Rhodopsin 3 and extends to medulla layer M6, where it synapses to Dm-DRA1, but not Dm8 (Sancer et al., 2019).
Identifier: FBbt:00004449
Synonyms: DRA R7; R7-DRA; R7d
Parent terms: is a dorsal margin photoreceptor cell; is a photoreceptor cell R7
